Organism: Nakaseomyces glabratus CBS 138
Source: Gene Ontology annotations
Aspect: biological process
Evidence codes: IEA electronic annotation

Genes annotated directly (2):
- CAGL0L07348g: acts upstream of or within, IEA
- CAGL0B03707g: acts upstream of or within, IEA

GO term: DNA synthesis involved in UV-damage excision repair
Any DNA synthesis that is involved in UV-damage excision repair.
Identifier: GO:1904161
Synonyms: DNA synthesis involved in UV-damaged DNA endonuclease-dependent excision repair; DNA synthesis involved in UVDE-dependent excision repair; DNA synthesis involved in UVER
Parent terms: is a DNA synthesis involved in DNA repair; part of UV-damage excision repair
